Disease: autistic disorder
Species: Drosophila melanogaster
Database: Alliance of Genome Resources disease annotations
Description: An autism spectrum disorder that is characterized by symptoms across all three symptom domains (communication, social, restricted repetitive interests and behaviors), delayed language development, and symptom onset prior to age 3 years.
Identifier: DOID:12849
Synonyms: autism; AUTISM WITH OR WITHOUT SEIZURES; autistic behavior; AUTISTIC DISORDER OF CHILDHOOD ONSET; autistic disorders; childhood autism
Parent terms: is a autism spectrum disorder
Child terms with annotated genes: adenylosuccinase lyase deficiency (1); Timothy syndrome (1); macrocephaly-autism syndrome (1); chromosome 16p11.2 deletion syndrome, 593-kb (16); intellectual disability-severe speech delay-mild dysmorphism syndrome (1)
Evidence codes: IEA electronic annotation

Associated genes (53):
- inv (invected): implicated via orthology, IEA based on EN2 (Hsa)
- KCNQ (KCNQ potassium channel): implicated via orthology, IEA based on KCNQ3 (Hsa)
- Capr (Caprin): implicated via orthology, IEA based on CAPRIN1 (Hsa)
- aralar1 (aralar1): implicated via orthology, IEA based on SLC25A12 (Hsa)
- RpL10 (Ribosomal protein L10): implicated via orthology, IEA based on RPL10 (Hsa), RPL10 (Sce)
- Kdm4B (Lysine demethylase 4B): implicated via orthology, IEA based on KDM4C (Hsa)
- eIF4E7 (eukaryotic translation initiation factor 4E7): implicated via orthology, IEA based on EIF4E (Hsa)
- LpR1 (Lipophorin receptor 1): marker via orthology, IEA based on VLDLR (Hsa)
- Nlg4 (Neuroligin 4): implicated via orthology, IEA based on NLGN1 (Hsa), NLGN3 (Hsa); IEA based on NLGN4X (Hsa)
- Rdl (Resistant to dieldrin): implicated via orthology, IEA based on GABRR2 (Hsa)
- egg (eggless): implicated via orthology, IEA based on SETDB1 (Hsa)
- CG10339 (uncharacterized protein): implicated via orthology, IEA based on NLGN4X (Hsa)
- Lcch3 (Ligand-gated chloride channel homolog 3): marker via orthology, IEA based on GABRB1 (Hsa) | implicated via orthology, IEA based on GABRB1 (Hsa), GABRB2 (Hsa)
- ps (pasilla): implicated via orthology, IEA based on NOVA2 (Hsa)
- Prosap (prosap): implicated via orthology, IEA based on SHANK2 (Hsa)
- Nhe3 (Na[+]/H[+] hydrogen exchanger 3): implicated via orthology, IEA based on SLC9A9 (Hsa)
- SerT (Serotonin transporter): implicated via orthology, IEA based on SLC6A4 (Hsa)
- Nlg3 (Neuroligin 3): implicated via orthology, IEA based on NLGN1 (Hsa), NLGN3 (Hsa); IEA based on NLGN4X (Hsa)
- Grd (Glycine receptor): implicated via orthology, IEA based on GABRA2 (Hsa) | marker via orthology, IEA based on GABRA5 (Hsa)
- Epac (Exchange protein directly activated by cAMP): implicated via orthology, IEA based on RAPGEF4 (Hsa)
- Dab (Disabled): marker via orthology, IEA based on DAB1 (Hsa)
- Tmlh (Trimethyllysine hydroxylase): implicated via orthology, IEA based on TMLHE (Hsa)
- Hsp60B (Heat shock protein 60B): implicated via orthology, IEA based on HSPD1 (Hsa)
- Glo1 (Glyoxalase 1): implicated via orthology, IEA based on GLO1 (Hsa)
- lab (labial): implicated via orthology, IEA based on HOXA1 (Hsa)
- Nlg2 (Neuroligin 2): implicated via orthology, IEA based on NLGN4X (Hsa); IEA based on NLGN1 (Hsa), NLGN3 (Hsa)
- LpR2 (Lipophorin receptor 2): marker via orthology, IEA based on VLDLR (Hsa)
- Nrx-IV (Neurexin IV): implicated via orthology, IEA based on CNTNAP2 (Hsa)
- Hsp60A (Heat shock protein 60A): implicated via orthology, IEA based on HSPD1 (Hsa)
- Hsp60D (Heat shock protein 60D): implicated via orthology, IEA based on HSPD1 (Hsa)
- Ank2 (Ankyrin 2): implicated via orthology, IEA based on Ank2 (Mmu)
- Kdm4A (Lysine demethylase 4A): implicated via orthology, IEA based on KDM4C (Hsa)
- eIF4E5 (eukaryotic translation initiation factor 4E5): implicated via orthology, IEA based on EIF4E (Hsa)
- eIF4E1 (eukaryotic translation initiation factor 4E1): implicated via orthology, IEA based on EIF4E (Hsa)
- Bhmt (Betaine-homocysteine S-methyltransferase): implicated via orthology, IEA based on MTR (Hsa)
- CG8916 (uncharacterized protein): implicated via orthology, IEA based on GABRA2 (Hsa), GABRA4 (Hsa) | marker via orthology, IEA based on GABRA4 (Hsa), GABRA5 (Hsa)
- Ptr (Patched-related): implicated via orthology, IEA based on PTCHD1 (Hsa)
- Hsp60C (Heat shock protein 60C): implicated via orthology, IEA based on HSPD1 (Hsa)
- eIF4E6 (eukaryotic translation initiation factor 4E6): implicated via orthology, IEA based on EIF4E (Hsa)
- en (engrailed): implicated via orthology, IEA based on EN2 (Hsa)
- Trhn (Tryptophan hydroxylase neuronal): implicated via orthology, IEA based on TPH2 (Hsa)
- Ank (Ankyrin): implicated via orthology, IEA based on Ank2 (Mmu)
- toy (twin of eyeless): implicated via orthology, IEA based on Pax6 (Rno)
- eIF4E3 (eukaryotic translation initiation factor 4E3): implicated via orthology, IEA based on EIF4E (Hsa)
- Syb (Synaptobrevin): implicated via orthology, IEA based on VAMP2 (Hsa)
- Ras85D (Ras oncogene at 85D): implicated via orthology, IEA based on HRAS (Hsa)
- FoxP (Forkhead box P): implicated via orthology, IEA based on FOXP2 (Hsa)
- Nf1 (Neurofibromin 1): implicated via orthology, IEA based on NF1 (Hsa)
- CG10621 (uncharacterized protein): implicated via orthology, IEA based on MTR (Hsa)
- eIF4E4 (eukaryotic translation initiation factor 4E4): implicated via orthology, IEA based on EIF4E (Hsa)
- Rpp25 (Ribonuclease P/MRP subunit p25): marker via orthology, IEA based on RPP25 (Hsa)
- Nlg1 (Neuroligin 1): implicated via orthology, IEA based on NLGN4X (Hsa); IEA based on NLGN1 (Hsa), NLGN3 (Hsa)
- Jarid2 (Jumonji, AT rich interactive domain 2): implicated via orthology, IEA based on JARID2 (Hsa)

Further genes annotated to more specific terms (19):
Adsl, Ald1, Asph, Atx2, Ca-alpha1D, CG10465, CG17841, coro, Doc3, Klp68D, mEFTu1, Pa1, Pis, Pp4-19C, Pten, rl, Rph, Tao, Ypel
